# ZNF33A (zinc finger protein 33A)

Organism: Homo sapiens
Source: ChEA3 tissue library, other lower GI
Content: genes co-expressed with the factor in samples of this tissue

Co-expressed genes (300):
MBTD1 SNX14 ZNF655 MAP3K2 FBXO3 UBA6 ZBTB44 PAXBP1 ZNF12 C2CD5 MARCHF7 ZNF24 ZNF33B CAPN7 VPS54 MYSM1 FNBP1L GPBP1 YTHDC2 SMC6 ZNF780B BRWD3 ZNF700 RCOR3 SMAD4
PPM1A LEMD3 AGPS DCUN1D1 ZDHHC17 USP33 FBXO11 ZDHHC21 BCLAF1 NHLRC2 PTAR1 DNAJB14 RNF138 ZC3H11A DMTF1 UBE3A STAG2 SF3B1 ZFP62 PPP4R3B CASD1 N4BP2L2 CD46 TENT2 PAN3
RASA2 FMR1 CHUK INTS6L GABPA BIRC2 SLC35A5 ZBTB41 SPAG9 FAR1 HNRNPU RCHY1 LNPEP DDX17 ZNF721 SIRT1 TAS2R20 LTN1 SNX13 CLK4 PPP4R3A PCMTD1 UBA5 RBM26 KTN1
ZNF441 PUM2 AGL TASOR RBAK DDHD2 CBR4 BRAF RASA1 ZNF207 CHIC1 SOS1 SLC25A36 NUFIP2 CNOT6L ZBTB11 ZNF654 ALG10B MAP4K3 KLHL28 STXBP3 YOD1 RBM27 ELMOD2 KANSL1L
ZNF75D ZBTB1 LRRC40 CNOT6 PCMTD2 TOP2B IREB2 CEPT1 CH17-258A22.4 TMEM168 MTX3 MFN1 SMARCAD1 MSL2 ITCH TRIM33 SP3 DDX6 RGPD6 CHML CHD1 MFSD8 AKAP11 ZNF17 ZMYM2
ZNF107 SENP6 TIA1 SPAST FBXL3 ETNK1 DDX3X RANBP6 PTBP3 FAM76B TRAPPC13 CPSF6 ZBTB33 LATS1 KDM7A MATR3 BNIP2 PKN2 SLC25A40 MED13 PDE7A INTS2 TRAPPC8 CCNJ WWP1
YES1 SCAF11 CARNMT1 CARF MIER3 RMP64 G3BP1 FBXO30 TMEM106B CCNT2 TIGD7 PRPF39 RC3H1 MARCHF6 NUP54 RPRD1A FHIP2A ZNF770 ZNF181 ATAD1 TAS2R14 SFPQ ZBTB26 POLI DHX15
ARHGAP12 ZNF736 ZNF354C RNF139 SMARCA5 USPL1 MINDY3 CEP95 BTBD1 RFX3 MANEA ATG5 XPO1 ZNF41 PDCD6IP FEZ2 SLC25A46 CRBN RPE TTC14 THOC1 TNKS2 CMTR2 OGA TRIM23
ABHD13 MON2 SRSF10 HP1BP3 LAMTOR3 DPP8 PHC3 RABGGTB ORC2 RBM12B TBCEL APPL1 EFCAB7 WDR26 ZNF326 C9orf72 NEDD1 FAM8A1 KLHL9 MIS12 ZFYVE16 ATF2 E2F5 MFAP3 STRN
PPP6R3 G2E3 DZIP3 IBTK FUBP1 SCYL2 TBL1XR1 ZNF180 SCFD1 MORC3 MKLN1 CGGBP1 MIER1 HS2ST1 DCAF17 SLC30A9 PCF11 UHMK1 CACUL1 WDR36 IQCB1 NSD3 PTBP2 CEP120 STAM2
TMED8 UBXN7 SLC35A1 DLG1 GUF1 TBC1D15 PPIP5K2 ATXN7 TLK1 EPC2 CCNC PHF10 GPCPD1 PIK3C2A ZNF117 NAA30 DIS3 XPO4 CREBZF ADAM10 SACM1L ZNRF2 ZFAND4 NPEPPS ZNF84
PTPN4 DYNC1LI2 RB1 TRNT1 UHRF2 RANBP2 CPNE3 HAUS6 OPA1 ZNF638 ZNF248 DCUN1D4 PDS5A OXR1 GNPDA2 ZNF644 ZNF443 ABCA11P RB1CC1 ARL5B NUP58 SHLD2 ZNF510 MED23 PRDM10
